Organism: Rattus norvegicus
Source: Gene Ontology annotations
Aspect: biological process
Evidence codes: ISO sequence orthology; ISS sequence or structural similarity

Genes annotated directly (5):
- Dlg5 (discs large MAGUK scaffold protein 5): acts upstream of or within, ISO
- Rab10 (RAB10, member RAS oncogene family): involved in, ISS; ISO
- Scrib (scribble planar cell polarity protein): involved in, ISO
- Tp63 (tumor protein p63): acts upstream of or within, ISO
- Zdhhc7 (zDHHC palmitoyltransferase 7): involved in, ISS; ISO

Further genes annotated to more specific terms (18):
- Camsap3 (calmodulin regulated spectrin-associated protein family, member 3)
- Cdc42 (cell division cycle 42)
- Fat1 (FAT atypical cadherin 1)
- Foxf1 (forkhead box F1)
- Ift20 (intraflagellar transport 20)
- Lama1 (laminin subunit alpha 1)
- Msn (moesin)
- Myo9a (myosin IXA)
- Nherf1 (NHERF family PDZ scaffold protein 1)
- Ophn1 (oligophrenin 1)
- Ptk7 (protein tyrosine kinase 7)
- Rhoa (ras homolog family member A)
- Sh3bp1 (SH3-domain binding protein 1)
- Spag6l (sperm associated antigen 6-like)
- Syne4 (spectrin repeat containing nuclear envelope family member 4)
- Tcf15 (transcription factor 15)
- Ttc8 (tetratricopeptide repeat domain 8)
- Wnt5a (Wnt family member 5A)

GO term: polarized epithelial cell differentiation
The process in which a relatively unspecialized cell acquires specialized features of a polarized epithelial cell. The polarized epithelial cell can be any of the cells within an epithelium where the epithelial sheet is oriented with respect to the planar axis.
Identifier: GO:0030859
Parent terms: is a epithelial cell differentiation; part of morphogenesis of a polarized epithelium
Child terms with annotated genes: establishment of epithelial cell apical/basal polarity (18)
